WFIKKN1 (Homo sapiens): relations recorded in MSigDB transcription factor motif sets

WFIKKN1 has its expression controlled by MAZ; SP1; VDR.